# ELK1 (ETS transcription factor ELK1)

Organism: Homo sapiens
Source: ChEA3 tissue library, liver
Content: genes co-expressed with the factor in samples of this tissue

Co-expressed genes (300):
ARTN, NCOR2, HCN2, MLLT1, TMEM250, HOXC13, SLC7A5, SIX2, FXR2, SHISAL1, SH3GL2, FOXL2, TKT, JPH3, UGT1A7, SENP3, MPP2, DPY19L2P5, GPR156, DMRTA2, IGFL1P1, RAB35, BASP1, SF3A1, LRFN4,
CIZ1, MGAT5B, PPP1R26, HOXC11, YBX1, ZDHHC5, HOXC10, NSUN2, CDKN2A, PRPF8, PITX3, CTC-360J11.4, NACC1, KCNJ12, FBXL16, RP11-152F13.10, SEC16A, ZC3H7B, CDK5R2, LLNLR-271C9.1, POLR3H, PSMD3, SETD1B, MYO10, PDGFRB,
TSSK5P, GRIN2D, NUP188, RRP1B, PLEC, ARHGAP39, LMO1, ENTR1, FTSJ1, ULK1, THRA, RP11-666O2.4, FOXE1, TEX36, RAD21, L1CAM, IRAK1, STXBP1, HOXC5, FOXM1, LY6K, BRPF1, BEGAIN, KRT81, CALHM3,
CENPB, GBX2, CNN2P9, GAS2L1, AVPR2, C22orf46P, MYPN, KIAA1549, TLX3, GCN1, ARF3, KIF26A, TCOF1, NDOR1, PRRC2B, CLPTM1L, CAD, HOXC9, INTS1, LARP1, RP11-546B8.6, MIEF1, ADCY3, EEF1A2, DDX23,
RAD51L3-RFFL, CDK16, KHSRP, PRPF19, HCFC1, KIAA0930, HOXC6, PLCD3, AE000658.25, ABL1, NELFB, PIM3, MAML1, CDC25B, PITPNM1, PTBP1, RP11-428O23.1, ZMYND19, CHRM4, HR, LHX5, MFSD12, HPCAL1, NUP210, RP11-46A10.6,
LONP1, A4GALT, CASC3, SNRNP200, EIF1P4, RARG, IQSEC2, SMIM45, HUWE1, UBA1, SMC1A, CITED1, RIMS4, RP11-810P12.1, ZNF740, MCM2, HNRNPAB, CHRNA9, USP5, ALPP, PKN3, BCAR3, CHAF1A, NCKAP5L, GJD3,
CCT5, SNAPC4, PRSS21, CHERP, AC009065.1, GTF3C4, DDX54, TRIP13, PFAS, AC108448.2, PGAM5, CCDC166, NPY4R2, POLR2A, CCN5, RP11-434D2.10, DLX4, ELAC2, NONO, NPY4R, NCAPD2, MYO1E, CBX2, SCAF1, DHX30,
SLC6A7, RP1-290F12.3, DNAJC14, AARS1, AHRR, CDR2L, NKRF, GLP2R, SLC41A1, CAMSAP1, POLD2, INCENP, LAS1L, ANKRD63, EIF5A, RP11-146F11.2, LINC02693, PRRC2A, PIK3C2B, SNX12, MTA1, DHX37, SAMD4B, U51561.1, RP11-350O14.18,
NLGN3, SPINK6, ELF4, RPSAP61, SET, DLX3, CRYBA2, RP11-700P18.2, TFE3, FIBCD1, PTPRU, ANAPC2, PODXL2, DHX33, BCOR, RP11-697E2.7, MAP3K10, FOXN1, EIF4G1, AKR1B1, RBM15B, SYDE1, HASPIN, RTL6, HECW1,
CDC6, MCIDAS, KLHL26, RPL8, PDZD4, AC079325.5, NCS1, PDXK, UBE2V1P11, KRT9, CH507-42P11.8, HSD17B1P1, RPL3P13, OGDH, SBF1, DCLK2, NMNAT2, AC090505.5, AK4P3, CRTC3, UTF1, BCAS2P1, DBIP2, LDHB, GTF2IP5,
FZD2, ESX1, RPL5P21, RP11-63K6.4, GMEB2, PHF5A, SSRP1, OR4F8P, PSMC3IP, APC2, NOTCH1, PPAN-P2RY11, TLE2, GGTLC1, TWNK, FLNA, RABL6, MAP7D1, HMGXB3, RAVER1, FLYWCH2, CACTIN, PKM, TAF6, C20orf141,
EEF2, HAUS7, AC009474.2, ALPG, NKAIN1P1, AC090094.1, RP11-40F6.1, TFCP2, RAPGEF1, CLUH, HPDL, TSR1, RP11-31H15.2, SETD1A, CBX6, TPT1P6, RP11-419N10.5, EYA4, PRICKLE3, RBM10, RP11-718M20.5, OR1F12P, GATAD2A, FGD1, TIMELESS
